Organism: Candida albicans SC5314
Source: Gene Ontology annotations
Aspect: biological process
Evidence codes: IEA electronic annotation

Genes annotated directly: acts upstream of or within, IEA (5):
- CDC42 (Rho family GTPase)
- FUN31 (serine/threonine protein kinase)
- YAK1 (serine/threonine protein kinase)
- CAALFM_C300170CA (uncharacterized protein)
- BEM1 (phosphatidylinositol-3-phosphate-binding protein)

Further genes annotated to more specific terms (10):
CAALFM_C103470CA, CAS4, CBK1, CDC28, CKA1, CST20, MOB2, PKC1, RHO1, SOG2

GO term: regulation of establishment or maintenance of cell polarity
Any process that modulates the frequency, rate or extent of the specification, formation or maintenance of anisotropic intracellular organization or cell growth patterns.
Identifier: GO:0032878
Parent terms: is a regulation of cellular process
Regulates: regulates establishment or maintenance of cell polarity
Child terms with annotated genes: regulation of establishment or maintenance of bipolar cell polarity (8); regulation of establishment of cell polarity (2); regulation of establishment or maintenance of cell polarity regulating cell shape (9)
